Organism: Drosophila melanogaster
Source: TFLink, small- and large-scale evidence

Targets (52):
- Art3 (Arginine methyltransferase 3)
- Bulli (bulli)
- CBP (sarcoplasmic calcium-binding protein)
- CG10147 (uncharacterized protein)
- CG10413 (uncharacterized protein)
- CG11151 (uncharacterized protein)
- CG11857 (uncharacterized protein)
- CG15390 (uncharacterized protein)
- CG1792 (uncharacterized protein)
- CG31789 (uncharacterized protein)
- CG31886 (uncharacterized protein)
- CG3609 (uncharacterized protein)
- CG43293 (uncharacterized protein)
- CG8320 (uncharacterized protein)
- CHMP2B (Charged multivesicular body protein 2b)
- Chro (Chromator)
- D19B (D19B)
- dnc (dunce)
- eEF1gamma (eukaryotic translation elongation factor 1 gamma)
- eIF1 (eukaryotic translation initiation factor 1)
- eIF2Bbeta (eukaryotic translation initiation factor 2B subunit beta)
- en (engrailed)
- Gapdh2 (Glyceraldehyde 3 phosphate dehydrogenase 2)
- Gprk2 (G protein-coupled receptor kinase 2)
- Hmt4-20 (Histone methyltransferase 4-20)
- isoQC (iso Glutaminyl cyclase)
- Lon (Lon protease)
- MFS10 (Major Facilitator Superfamily Transporter 10)
- moody (moody)
- mRpS10 (mitochondrial ribosomal protein S10)
- PAPLA1 (Phosphatidic Acid Phospholipase A1)
- Pex11
- PIG-F (Phosphatidylinositol glycan anchor biosynthesis class F)
- PlexB (Plexin B)
- PNPase (Polynucleotide phosphorylase)
- prage (prage)
- Rbsn-5 (Rabenosyn-5)
- rdgC (retinal degeneration C)
- Rme-8 (Receptor mediated endocytosis 8)
- Rme-8-RA
- RpL17 (Ribosomal protein L17)
- RpL28 (Ribosomal protein L28)
- Rtnl1 (Reticulon-like1)
- Rtnl1-RD
- sick (sickie)
- SkpA (SKP1-related A)
- Ssl1 (Suppressor of stem-loop mutation)
- Tcs5 (Threonyl-carbamoyl synthesis 5)
- Trp1 (Translocation protein 1)
- Trp1-RB
- Ubx (Ultrabithorax)
- Ugalt (UDP-galactose transporter)

Transcription factor: luna
